GO0034706 sodium channel complex
Mus musculus, miEAA, miRWalk GO mature

microRNAs (11):
mmu-let-7b-5p mmu-miR-149-5p mmu-miR-15a-5p mmu-miR-17-5p mmu-miR-223-3p mmu-miR-297a-5p mmu-miR-30e-5p mmu-miR-340-5p mmu-miR-425-5p mmu-miR-451a mmu-miR-9-5p
